Phenotype: decreased DNA-3'-diphospho-5'-guanosine diphosphatase activity
Species: Schizosaccharomyces pombe
Database: PomBase single-locus phenotype annotations
Description: A molecular function phenotype in which the observed rate of DNA-3'-diphospho-5'-guanosine diphosphatase activity is decreased.
Identifier: FYPO:0006312
Synonyms: reduced DNA-3'-diphospho-5'-guanosine diphosphatase activity
Parent terms: is a decreased catalytic activity; is a abnormal DNA-3'-diphospho-5'-guanosine diphosphatase activity

Genes whose perturbation gives this phenotype (1):
- hnt3 (aprataxin-like protein): hnt3-D63A (amino_acid_mutation, Not assayed or wild type, Enzyme assay data) PMID:26007660; hnt3-Y41A (amino_acid_mutation, Not assayed or wild type, Enzyme assay data) PMID:26007660; hnt3-H149A (amino_acid_mutation, Not assayed or wild type, Enzyme assay data) PMID:26007660
